Disease: Familial spontaneous pneumothorax
Species: Homo sapiens
Database: Orphanet rare diseases and associated genes
Description: Familial spontaneous pneumothorax is a rare, genetic pulmonary disease characterized by the uni- or bilateral accumulation of air in the pleural cavity in persons with a positive family history and no underlying lung disease or previous chest trauma. Patients typically present dyspnea associated with acute onset of sharp and steady pleutiric chest pain of variable severity (which resolves within 24h even though pneumothorax is still present). Reflex tachycardia and/or respiratory or circulatory compromise may be observed. Other syndromes (e.g. Birt-Hogg-Dube, Marfan or Ehlers-Danlos syndromes) may be associated.
Identifier: ORPHA:2903
Parent terms: is a Rare genetic respiratory disease; is a Rare pulmonary disease

Associated genes (1):
- FLCN (folliculin): disease-causing germline mutation(s), PMID:15657874 PMID:18505456
